regulation of fibrinolysis (GO:0051917)
Homo sapiens, miEAA, GO Annotations indirect mature

microRNAs (53):
- hsa-miR-640
- hsa-miR-106a-5p
- hsa-miR-6836-3p
- hsa-miR-302b-3p
- hsa-miR-520c-3p
- hsa-miR-204-5p
- hsa-miR-520g-3p
- hsa-miR-20b-5p
- hsa-miR-764
- hsa-miR-146a-5p
- hsa-miR-186-3p
- hsa-miR-4727-5p
- hsa-miR-372-3p
- hsa-miR-302c-3p
- hsa-miR-512-3p
- hsa-miR-17-5p
- hsa-miR-519d-3p
- hsa-miR-520h
- hsa-miR-526b-3p
- hsa-miR-6790-3p
- hsa-miR-19b-3p
- hsa-miR-16-5p
- hsa-miR-5001-3p
- hsa-miR-106b-5p
- hsa-miR-3934-5p
- hsa-miR-193b-3p
- hsa-miR-520d-3p
- hsa-miR-23b-3p
- hsa-miR-6829-3p
- hsa-miR-125a-3p
- hsa-miR-103a-2-5p
- hsa-miR-215-5p
- hsa-miR-20a-5p
- hsa-miR-302d-3p
- hsa-miR-520b-3p
- hsa-miR-373-3p
- hsa-miR-6738-3p
- hsa-miR-302e
- hsa-miR-520a-3p
- hsa-miR-19a-3p
- hsa-miR-93-5p
- hsa-miR-193a-3p
- hsa-miR-150-5p
- hsa-miR-622
- hsa-miR-6791-3p
- hsa-miR-302a-3p
- hsa-miR-335-5p
- hsa-miR-520e-3p
- hsa-miR-192-5p
- hsa-miR-155-5p
- hsa-miR-6821-3p
- hsa-miR-378a-5p
- hsa-miR-6778-3p
